Organism: Xenopus tropicalis
Source: Gene Ontology annotations
Aspect: molecular function
Evidence codes: IEA electronic annotation

Genes annotated directly: enables, IEA (8):
slc13a1, slc13a2, slc13a3, slc13a4, slc13a4l, slc13a5, slc5a10, slc5a9

Further genes annotated to more specific terms (68):
- LOC100488353 (sodium-coupled monocarboxylate transporter 1)
- LOC100496215 (excitatory amino acid transporter 5)
- LOC100496635 (excitatory amino acid transporter 2)
- LOC101732756
- lyl1 (lymphoblastic leukemia associated hematopoiesis regulator 1)
- mfsd2a (major facilitator superfamily domain containing 2A)
- slc10a1
- slc10a2
- slc10a3 (solute carrier family 10 member 3)
- slc10a4 (solute carrier family 10 member 4)
- slc10a6
- slc12a1 (solute carrier family 12 member 1)
- slc12a2 (solute carrier family 12 member 2)
- slc12a3 (solute carrier family 12 member 3)
- slc12a3l (solute carrier family 12 member 3 like)
- slc17a7 (solute carrier family 17 (vesicular glutamate transporter), member 7)
- slc18a1 (solute carrier family 18 member A1)
- slc18a1.3 (solute carrier family 18 member A1 gene 3)
- slc18a1.4 (solute carrier family 18 member A1 gene 4)
- slc18a1.5 (solute carrier family 18 member A1 gene 5)
- slc18a1.7 (solute carrier family 18 member A1 gene 7)
- slc18a1.8 (solute carrier family 18 member A1 gene 8)
- slc18a2 (solute carrier family 18 member A2)
- slc1a1 (solute carrier family 1 (neuronal/epithelial high affinity glutamate transporter, system Xag), member 1)
- slc1a2 (solute carrier family 1 member 2)
- slc1a3 (solute carrier family 1 member 3)
- slc1a6 (solute carrier family 1 (high affinity aspartate/glutamate transporter), member 6)
- slc1a7 (solute carrier family 1 (glutamate transporter), member 7)
- slc20a1 (solute carrier family 20 member 1)
- slc20a2 (solute carrier family 20 (phosphate transporter), member 2)
- slc23a2 (solute carrier family 23 (ascorbic acid transporter), member 2)
- slc28a1 (solute carrier family 28 member 1)
- slc28a3 (solute carrier family 28 (concentrative nucleoside transporter), member 3)
- slc34a2 (solute carrier family 34 member 2)
- slc34a3
- slc38a2 (solute carrier family 38 member 2)
- slc4a10
- slc4a4 (solute carrier family 4 member 4)
- slc4a5 (solute carrier family 4 member 5)
- slc4a7
- slc4a8
- slc4a9 (solute carrier family 4 member 9)
- slc5a12 (solute carrier family 5 member 12)
- slc5a2
- slc5a5 (solute carrier family 5 member 5)
- slc5a6
- slc5a7
- slc5a7-like.2 (high affinity choline transporter 1)
- slc5a8 (solute carrier family 5 member 8, gene 1)
- slc6a1 (solute carrier family 6 (neurotransmitter transporter), member 1)
- slc6a11 (solute carrier family 6 member 11)
- slc6a12 (solute carrier family 6 (neurotransmitter transporter), member 12)
- slc6a14 (solute carrier family 6 member 14, gene 1)
- slc6a14.2 (solute carrier family 6 member 14, gene 2)
- slc6a15 (solute carrier family 6 (neutral amino acid transporter), member 15)
- slc6a2 (solute carrier family 6 member 2)
- slc6a20 (solute carrier family 6 (proline IMINO transporter), member 20)
- slc6a3 (solute carrier family 6 (neurotransmitter transporter), member 3)
- slc6a4 (solute carrier family 6 (neurotransmitter transporter), member 4)
- slc6a5 (solute carrier family 6 member 5)
- slc6a6 (solute carrier family 6 member 6)
- slc6a7 (solute carrier family 6 member 7)
- slc6a7l (solute carrier family 6 member 7 like)
- slc6a8 (solute carrier family 6 member 8)
- slc6a8l (solute carrier family 6 (neurotransmitter transporter), member 8 like)
- slc6a9 (solute carrier family 6 member 9)
- XB5944457
- zfyve9 (zinc finger FYVE-type containing 9)

GO term: solute:sodium symporter activity
Enables the transfer of a solute or solutes from one side of a membrane to the other according to the reaction: solute(out) + Na+(out) = solute(in) + Na+(in).
Identifier: GO:0015370
Parent terms: is a sodium ion transmembrane transporter activity; is a solute:monoatomic cation symporter activity
Child terms with annotated genes: amino acid:sodium symporter activity (23); choline:sodium symporter activity (2); organic acid:sodium symporter activity (35); D-glucose:sodium symporter activity (1); nucleoside:sodium symporter activity (2); sodium:phosphate symporter activity (5); sodium:bicarbonate symporter activity (6); sodium-dependent multivitamin transmembrane transporter activity (1); potassium:sodium symporter activity (4); monoatomic anion:sodium symporter activity (24); sodium:sulfate symporter activity (2); purine-specific nucleoside:sodium symporter activity (1); lysophospholipid:sodium symporter activity (1); mannose:sodium symporter activity (1); fructose:sodium symporter activity (1)
